# Mesothelial cell, Lung

Organism: Mus musculus
Source: CellMarker 2.0
Tissue: Lung
Condition: normal

Marker genes (10):
- Calb2 (calbindin 2): experiment (PMID 29590628)
- Cxcl13 (C-X-C motif chemokine ligand 13): single-cell sequencing (PMID 29590628)
- Gpm6a (glycoprotein m6a): single-cell sequencing (PMID 29590628)
- Lgals2 (lectin, galactose-binding, soluble 2): single-cell sequencing (PMID 29590628)
- Lrrn4 (leucine rich repeat neuronal 4): experiment (PMID 29590628)
- Msln (mesothelin): experiment (PMID 29590628, 33692365)
- Nkain4 (Na+/K+ transporting ATPase interacting 4): single-cell sequencing (PMID 29590628)
- Rspo1 (R-spondin 1): single-cell sequencing (PMID 29590628)
- Upk3b (uroplakin 3B): experiment (PMID 29590628)
- Wt1 (WT1 transcription factor): experiment (PMID 29590628)

Cell Ontology: CL:0000077
Papers: Single-Cell Deconvolution of Fibroblast Heterogeneity in Mouse Pulmonary Fibrosis. Cell reports 2018 (PMID 29590628) | Single cell transcriptomic analysis of murine lung development on hyperoxia-induced damage. Nature communications 2021 (PMID 33692365)
